chemical compound accumulation: increased (phosphatidylcholine 34:1)
Saccharomyces cerevisiae S288C, Saccharomyces Genome Database phenotype annotations

Parent terms: is a chemical compound accumulation: increased

Genes whose perturbation gives this phenotype (1):
- GPC1 (glycerophosphocholine acyltransferase): overexpression, classical genetics PMID:30514764
